Organism: Homo sapiens
Source: Probes & Drugs

Targets (7):
- BLK (BLK proto-oncogene, Src family tyrosine kinase): inhibitor
- FRK (fyn related Src family tyrosine kinase): inhibitor; biochemical pActivity 6.6
- HCK (HCK proto-oncogene, Src family tyrosine kinase): inhibitor; biochemical pActivity 6.4
- LCK (LCK proto-oncogene, Src family tyrosine kinase): inhibitor; biochemical pActivity 6.46
- LYN (LYN proto-oncogene, Src family tyrosine kinase): inhibitor; biochemical pActivity 6.16
- MAP2K5 (mitogen-activated protein kinase kinase 5): inhibitor; biochemical pActivity 5.84
- TNK2 (tyrosine kinase non receptor 2): inhibitor; biochemical pActivity 6.57

Compound: GW440146
